Gene set: Norovirus Hu/GII.4/Doonside/NSW536I/2011/AU full_polyprotein 1..1699
Species: Homo sapiens
Database: Enrichr library Virus-Host PPI P-HIPSTer 2020
Set type: human proteins that interact, or are predicted to interact, with a virus or viral protein
Resource: http://phipster.org/

Genes (47):
TERF2, BRCA1, MSN, YWHAE, YWHAB, FN1, SQSTM1, SUMO2, CSNK2A1, ATM, PKM, NPM1, STAT1, EP300, F2, YWHAG, TAP2, TARS1, ESR1, ELAVL1, APP, TERF1, SFN, YWHAZ, STAT3,
TRAF2, CUL1, CDK2, YWHAQ, CD8A, CTNNB1, YWHAH, ABL1, VCP, GSK3B, TRIB3, HSP90AA1, VCAM1, CUL3, EGFR, TP53, HSP90AB1, SRC, LILRB1, GRB2, BAG3, CBX5
